Organism: Homo sapiens
Source: Harmonizome dataset GeneRIF Biological Term Annotations
Set type: biological term
Association: gene-biological term associations from literature-supported statements describing functions of genes
Measurement: association by literature curation

Genes (7):
- BGN (biglycan)
- APOA1 (apolipoprotein A1)
- KERA (keratocan)
- LUM (lumican)
- DCN (decorin)
- PRG4 (proteoglycan 4)
- CD34 (CD34 molecule)

Gene set: menisci
